Organism: Homo sapiens
Source: DSigDB
Evidence: approved drug, ChEMBL activity

Targets (3):
- BAZ2B (bromodomain adjacent to zinc finger domain 2B): Potency 39810.7 nM
- DRD1 (dopamine receptor D1): Potency 8912.5 nM
- KDM4E (lysine demethylase 4E): Potency 25118.9 nM

Compound: carvedilol
